Organism: Gallus gallus
Source: Gene Ontology annotations
Aspect: biological process
Evidence codes: IBA biological aspect of ancestor; IEA electronic annotation

Genes annotated directly (3):
- FZD10 (frizzled class receptor 10): involved in, IBA; IEA
- FZD6 (frizzled class receptor 6): involved in, IBA; IEA
- FZD7 (frizzled class receptor 7): involved in, IBA; IEA

Genes annotated directly: involved in, IBA (14):
FRZB FZD1 FZD2 FZD3 FZD4 FZD5 FZD8 FZD9 LOC395991 LOC417741 SFRP1 SFRP2 SFRP4 SFRP5

Genes annotated directly: involved in, IEA (4):
WNT9B MYOC TMEM67 RAC1

Further genes annotated to more specific terms (5):
DVL1, PRICKLE1, RYK, VANGL2, WNT11

GO term: non-canonical Wnt signaling pathway
A type of Wnt signaling pathway in which Wnt binding to its receptor on the surface of a target cell results in the by propagation of the molecular signals via effectors other than beta-catenin.
Identifier: GO:0035567
Synonyms: beta-catenin-independent Wnt receptor signaling pathway; non-canonical Wnt receptor signaling pathway; non-canonical Wnt receptor signalling pathway; non-canonical Wnt-activated signaling pathway
Parent terms: is a Wnt signaling pathway
Child terms with annotated genes: Wnt signaling pathway, calcium modulating pathway (1); Wnt signaling pathway, planar cell polarity pathway (6)
